BIOCARTA_MRP_PATHWAY
Homo sapiens, MSigDB 2026.2.Hs, BioCarta pathways

Multi-Drug Resistance Factors

Members (6):
ABCB1, ABCB11, ABCB4, ABCC1, ABCC3, GSTP1
